Organism: Homo sapiens
Source: miEAA, miRTarBase mature

microRNAs (49):
hsa-miR-6513-3p, hsa-miR-4802-5p, hsa-miR-516b-5p, hsa-miR-3163, hsa-miR-4725-5p, hsa-miR-4751, hsa-miR-3065-3p, hsa-miR-34a-5p, hsa-miR-6871-3p, hsa-miR-6778-3p, hsa-miR-5000-3p, hsa-miR-4782-5p, hsa-miR-4689, hsa-miR-940, hsa-miR-183-5p, hsa-miR-504-5p, hsa-miR-1224-5p, hsa-miR-3650, hsa-miR-6165, hsa-miR-7978, hsa-miR-6858-5p, hsa-miR-6077, hsa-miR-4690-5p, hsa-miR-361-3p, hsa-miR-218-5p,
hsa-miR-6808-5p, hsa-miR-875-3p, hsa-miR-6514-5p, hsa-miR-6510-5p, hsa-miR-5706, hsa-miR-7-5p, hsa-miR-6893-5p, hsa-miR-320a-3p, hsa-miR-4650-5p, hsa-miR-3677-5p, hsa-miR-26b-5p, hsa-miR-3915, hsa-miR-663b, hsa-miR-8076, hsa-miR-3136-3p, hsa-miR-6128, hsa-miR-1299, hsa-miR-423-3p, hsa-miR-7155-3p, hsa-miR-4436a, hsa-miR-5004-5p, hsa-miR-4455, hsa-miR-331-3p, hsa-miR-1827

microRNA set: ZC3H4
